Organism: Gallus gallus
Source: miEAA, miRBase Seed family mature

microRNAs (1):
gga-miR-12263-3p

microRNA set: UCGGGAG
